Organism: Homo sapiens
Source: Enrichr library PhenGenI Association 2021
Set type: genes mapped to variants associated with a trait
Resource: https://www.ncbi.nlm.nih.gov/gap/phegeni

Genes (9):
BACE2 ESRRAP2 GCKR LINC00907 LOC157273 LRRK2 MRPL57 MUC19 SERPINA12

Gene set: C-Peptide
